# immunodeficiency 13

Organism: Homo sapiens
Source: Rat Genome Database disease ontology annotations
Evidence codes: IAGP association of genotype and phenotype

A T cell deficiency characterized by decreased CD4 T-lymphocyte counts that has material basis in heterozygous mutation in the UNC119 gene on chromosome 17q11.2.

Genes annotated directly (1):
- UNC119 (unc-119 lipid binding chaperone): IAGP from OMIM; IAGP from ClinVar PMID:25741868; IAGP from ClinVar PMID:28492532

Identifier: DOID:0111987
Synonyms: IMD13
Parent terms: is a autosomal dominant disease; is a T cell deficiency
